Cell type: Monocyte-derived macrophage, Brain
Species: Mus musculus
Database: CellMarker 2.0
Papers: Single-cell profiling identifies myeloid cell subsets with distinct fates during neuroinflammation. Science (New York, N.Y.) 2019 (PMID 30679343) | Sustained Increases in Immune Transcripts and Immune Cell Trafficking During the Recovery of Experimental Brain Ischemia. Stroke 2020 (PMID 32640942)
Tissue: Brain
Condition: normal

Marker genes (10):
- Anxa8 (annexin A8): experiment (PMID 30679343)
- Ccr2 (C-C motif chemokine receptor 2): experiment (PMID 30679343)
- Cd209a (CD209a antigen): experiment (PMID 30679343)
- Cd44 (CD44 antigen): experiment (PMID 30679343)
- Fcgr1 (Fc receptor, IgG, high affinity I): reported as CD64; experiment (PMID 30679343)
- Iba1 (induction of brown adipocytes 1): experiment (PMID 32640942)
- Ly6c1 (lymphocyte antigen 6 family member C1): experiment (PMID 30679343)
- Ly6c2 (lymphocyte antigen 6 family memberC2): experiment (PMID 30679343)
- Nr4a1 (nuclear receptor subfamily 4, group A, member 1): experiment (PMID 30679343)
- Plac8 (placenta-specific 8): experiment (PMID 30679343)
